Organism: Homo sapiens
Source: Harmonizome
Statements describing functions of genes distilled from biomedical publications

EGFR, KRAS, NKX2-1 (titf1)
CREB1, GRPR (hgrpr)
BAX, BCL2, BCL2L1, CYC1 (presensitization)
CTNNB1, IL33R (pathyway)
CXCL12, DPP4, LGALS3 (cd26dppiv)
PIM1, PIM2, PIM3 (pimmediated)
GNA13, MAPK8 (ppet1)
CRP, FADS1, FADS2, FADS3 (fads12)
APOB, OPN1LW, OPN1MW, OPN1SW (vibrational)
DUOX1, DUOX2, IFNG, IL1A, TPO (tshincreased)
PLAAT2, LRAT, PLAAT3, PLAAT4 (hrasls2)
IL2RA, SERPINE1 (astragalus)
FCN1, OGG1, SLC6A4 (fbg)
CTSD, LAMP1, LAMP2 (egbs)
CCL5, CCR5 (rantes403ga)
DDX3Y, SET, TSPY1 (xencoded)
DAB2, FCHO2, LDLR (fcho2; FCH domain only 2.  (NCBI Entrez Gene Database, 115548))
CREBBP, EP300, STAT1 (stat1cbpp300)
PLK1, SUZ12, ZMYM2 (pxmediated)
RBM15, RBM15B (ott3)
BUB1, BUB1B (betaadaptins)
A2M, ALPI, ALPP, C5 (sobria)
GRIN1, GRIN2A, GRIN2B, NRG1 (nr2)
TLR5, TSLP (th2tnfalpha)
BCL2L1, BCL2L11, MCL1, MTOR (bclxltargeting)
OTUD7A, SNAI1 (cezanne2)
IKBKB, RPS6KB2, STAT1 (rapamycininsensitive)
ECSCR, EGFR, FGF2, FLNA, MAPK1, PTK2 (ecsm2)
EWSR1, OGT (adipogenesisdependent)
CKAP4, CCN2, EGFR, TP63, ZDHHC2 (ckap4; cytoskeleton-associated protein 4.  (NCBI Entrez Gene Database, 10970))

Collection: GeneRIF Biological Term Annotations
